# negative regulation of multicellular organism growth

Organism: Homo sapiens
Source: Harmonizome dataset GO Biological Process Annotations
Set type: biological process
Association: gene-biological process associations from curated gene annotations
Measurement: association by literature curation

Any process that stops, prevents, or reduces the frequency, rate or extent of growth of an organism to reach its usual body size. (Gene Ontology, GO_0040015)

Genes (12):
- ADRB1 (adrenoceptor beta 1)
- ADRB2 (adrenoceptor beta 2)
- ADRB3 (adrenoceptor beta 3)
- ANKRD26 (ankyrin repeat domain 26)
- ATXN2 (ataxin 2)
- BBS2 (Bardet-Biedl syndrome 2)
- FXN (frataxin)
- LGMN (legumain)
- PLAC8 (placenta associated 8)
- PTCH1 (patched 1)
- RAI1 (retinoic acid induced 1)
- STC2 (stanniocalcin 2)

Link: http://amigo.geneontology.org/amigo/term/GO:0040015
